GO term: nuclear replication fork
Species: Xenopus laevis
Database: Gene Ontology annotations
Description: The Y-shaped region of a nuclear replicating DNA molecule, resulting from the separation of the DNA strands and in which the synthesis of new strands takes place. Also includes associated protein complexes.
Identifier: GO:0043596
Parent terms: is a replication fork; part of nuclear chromosome
Child terms with annotated genes: nuclear replisome (10)
Aspect: cellular component
Evidence codes: ISS sequence or structural similarity

Genes annotated directly (2):
- carm1.S (coactivator associated arginine methyltransferase 1 S homeolog): is active in, ISS
- parp1.L (poly(ADP-ribose) polymerase 1 L homeolog): is active in, ISS

Further genes annotated to more specific terms (10):
pold3.L, prim2.S, pola1.S, pold1.L, rpa2.L, xpa.L, rpa2.S, prim1.S, rpa1.L, pold2.L
